Organism: Homo sapiens
Source: Harmonizome dataset ChEA Transcription Factor Binding Site Profiles
Set type: transcription factor binding site profile
Association: gene-transcription factor binding site profile associations from low-throughput or high-throughput transcription factor functional studies
Measurement: association by data aggregation

Genes (195):
WDR26 CLEC11A ETV5 SKA3 ACADM CBR4 METTL16 CCND2 LEF1 CD99L2 SFXN3 ARHGEF26 ZNF462 KMT2E TENT5A NUDT4 NES RASSF5 UBQLN1 PAX3 VMA12 HBQ1 ZCCHC24 MAT2B SLC2A3
CSNK1G1 ANTXR1 ATG101 STAT3 BTRC TMEM256 CLCN5 TMEFF2 DDIT3 NAV1 FXR1 ETFB WT1 TFAP2A PTPRG AJUBA TMEM69 ITGB1 DLX5 ZNF354A PCNA SMOX RBFOX2 RAB2B KCNE3
SPA17 BROX CTCFL NHLRC2 NUTF2 APOE IFRD1 CENPF GABRA2 TRPM4 GPSM3 NAT9 DUSP6 ARHGEF2 FAM43B STX6 POLR1D NRG1 ANP32E DYNC2LI1 FKBP14 TBL1X COL1A1 AARS1 TPM3
DUSP5 NOTCH2 PRRX1 PPP3CB DCLRE1A PRAME BHLHE41 LOX STARD4 RBM24 SATB2 MSMO1 ATP2B4 SLC9D1 ARID3B LRRC59 TMEM59 RHOBTB3 CDC37L1 EEF1A1 NLK ATP2C1 CALU GABARAPL1 TCF4
P4HA2 CHD3 NEBL MARCKS PLEKHA8 MAPKAPK2 MORF4L2 NABP1 FSTL1 CCNI CXCR4 DUSP16 JUN RRAS2 RRM2 FBXO16 MYLK PDCD11 ROBO2 RYBP SERF1A S100A13 PICALM SNAP25 MAOA
COG5 LIG4 VCAN DKK2 GFRA2 ELL2 EGR2 NRP1 HOXA9 ALDH5A1 GTF2IRD2 PAG1 RAB3B ATF3 INSM1 ARL6IP4 ACADVL ARL6IP6 HSPA1A TMEM79 VCF1 BICD1 IGSF9 MPPE1 C18orf54
WWTR1 NUCKS1 SEC24D ENPP4 SSBP2 RGMB IGF2BP1 USP13 PTGR2 DLC1 TSC22D3 CDK19 STUB1 HBA2 ST8SIA4 DNAJC5 SLC3A2 ITSN1 ABAT CTSB LYPD1 LRCH2 SHMT2 TACC1 POU3F2
PNRC2 SGK3 GNAI3 EFNA1 HOMER1 ZNF33A FAM13A TMSB15A SMAD1 TRERF1 ARMCX3 FCHSD2 CYB5D1 DACT1 FAM89A SIX1 PODXL DNAJC16 HMCN1 IQGAP2

Gene set: WT1-19549856-Wilms tumor-derived CCG99?11-human
Study: PMID:19549856
